# RAPGEFL1

Organism: Homo sapiens
Source: miEAA, miRTarBase mature

microRNAs (10):
hsa-let-7c-5p, hsa-miR-196a-3p, hsa-miR-296-3p, hsa-miR-30c-5p, hsa-miR-4445-3p, hsa-miR-4803, hsa-miR-548al, hsa-miR-5692b, hsa-miR-5692c, hsa-miR-8485
